Relations of Homo sapiens ASB9 in MSigDB transcription factor motif sets, through Pathway Commons

ASB9 has its expression controlled by ZEB1.